Organism: Homo sapiens
Source: Gene Ontology annotations
Aspect: biological process
Evidence codes: IEA electronic annotation; IMP mutant phenotype

Genes annotated directly (3):
- ME1 (malic enzyme 1): involved in, IMP PMID:23334421
- HNF1A (HNF1 homeobox A): involved in, IEA
- ME2 (malic enzyme 2): involved in, IMP PMID:23334421

Further genes annotated to more specific terms (6):
ALDOB, MLST8, MTOR, RPTOR, TIGAR, TP53

GO term: regulation of NADP metabolic process
Any process that modulates the frequency, rate or extent of NADP metabolic process.
Identifier: GO:1902031
Synonyms: regulation of NADP (oxidized) metabolic process; regulation of NADP (oxidized) metabolism; regulation of NADP (reduced) metabolic process; regulation of NADP (reduced) metabolism; regulation of NADP metabolism; regulation of NADPH metabolic process
Parent terms: is a regulation of purine nucleotide metabolic process
Regulates: regulates NADP+ metabolic process
Child terms with annotated genes: regulation of pentose-phosphate shunt (6)
